Organism: Rattus norvegicus
Source: miEAA, miRBase Seed family mature

microRNAs (1):
- rno-miR-96-5p

microRNA set: UUGGCAC
